Curated Gene Ontology annotations of one organism
Evidence codes: ISS sequence or structural similarity

mitochondrial inner membrane (cellular component, GO:0005743)
- MT-CYB (Cytochrome b): located in, ISS

Organism: Redunca fulvorufula
